# GOBP_POSITIVE_REGULATION_OF_CELL_DIVISION

Organism: Mus musculus
Source: MSigDB 2026.2.Mm, GO biological process

positive regulation of cell division

Members (58):
- Apc (APC, WNT signaling pathway regulator)
- Arf6 (ARF GTPase 6)
- Aurkb (aurora kinase B)
- Birc5 (baculoviral IAP repeat-containing 5)
- Cdc14a (CDC14 cell division cycle 14A)
- Cdc14b (CDC14 cell division cycle 14B)
- Cdc25b (cell division cycle 25B)
- Cdc42 (cell division cycle 42)
- Cdc6 (cell division cycle 6)
- Cdca8 (cell division cycle associated 8)
- Cenpv (centromere protein V)
- Chmp3 (charged multivesicular body protein 3)
- Cit (citron)
- Cspp1 (centrosome and spindle pole associated protein 1)
- Cul3 (cullin 3)
- Cxcr5 (C-X-C motif chemokine receptor 5)
- Drd2 (dopamine receptor D2)
- Drd3 (dopamine receptor D3)
- Ect2 (epithelial cell transforming 2)
- Exoc7 (exocyst complex component 7)
- Fgf1 (fibroblast growth factor 1)
- Fgfr2 (fibroblast growth factor receptor 2)
- Gipc1 (GIPC PDZ domain containing family, member 1)
- Hdgf (heparin binding growth factor)
- Htr2b (5-hydroxytryptamine (serotonin) receptor 2B)
- Igf1r (insulin-like growth factor I receptor)
- Incenp (inner centromere protein)
- Kif14 (kinesin family member 14)
- Kif20b (kinesin family member 20B)
- Kif23 (kinesin family member 23)
- Kif3b (kinesin family member 3B)
- Lbh (limb-bud and heart)
- Map10 (microtubule-associated protein 10)
- Men1 (multiple endocrine neoplasia 1)
- Mrgprb1 (MAS-related GPR, member B1)
- Mrgprb2 (MAS-related GPR, member B2)
- Nkx3-1 (NK3 homeobox 1)
- Nup62 (nucleoporin 62)
- Pkn2 (protein kinase N2)
- Pkp4 (plakophilin 4)
- Poldip2 (polymerase (DNA-directed), delta interacting protein 2)
- Prkce (protein kinase C, epsilon)
- Rab11a (RAB11A, member RAS oncogene family)
- Rab11fip3 (RAB11 family interacting protein 3 (class II))
- Racgap1 (Rac GTPase-activating protein 1)
- Rhoa (ras homolog family member A)
- Rxfp3 (relaxin family peptide receptor 3)
- Shh (sonic hedgehog signaling molecule)
- Sirt2 (sirtuin 2)
- Spast (spastin)
- Sstr5 (somatostatin receptor 5)
- Svil (supervillin)
- Tal1 (T cell acute lymphocytic leukemia 1)
- Tas1r2 (taste receptor, type 1, member 2)
- Tas2r102 (taste receptor, type 2, member 102)
- Tas2r121 (taste receptor, type 2, member 121)
- Tas2r124 (taste receptor, type 2, member 124)
- Wnk1 (WNK lysine deficient protein kinase 1)

Exact source: GO:0051781
